# 7-hydroxycoumarin

Organism: Homo sapiens
Source: Harmonizome dataset CTD Gene-Chemical Interactions
Set type: chemical
Association: gene-chemical associations by manual literature curation
Measurement: association by literature curation

Genes (16):
ADIPOQ, AKR1C3, AKR7A2, BAX, BCL2, CAT, CCND1, CYP2A6, CYP2E1, MPO, SULT1A1, UGT1A6, UGT1A7, UGT1A8, UGT1A9, UGT2B15

Link: http://ctdbase.org/detail.go?type=chem&acc=C031477
